Organism: Homo sapiens
Source: Enrichr library Rummagene kinases
Set type: gene sets mined from supplementary tables of open-access papers
Resource: https://rummagene.com/

Genes (210):
LMBR1L, MTMR3, PAN2, SFXN3, NDOR1, CDC42SE1, EOLA2, THBS3, SF3B1, PRPF39, TAF1C, AKAP17BP, AKAP8L, RBM39, DPH7, NHLRC3, IP6K2, LUC7L, ARFGAP1, ABCD4, FBXO9, SRRM2, MAN2C1, DMAP1, LDB1,
FAM156A, MFSD8, TPCN1, GATAD1, LLGL2, MST1R, PDCD2, DVL3, ACIN1, WDR55, PHKG2, TRADD, CLK2, FYRD1, LPIN3, STRADB, APBB3, MAU2, DDX5, CMTR1, TSC2, INPPL1, GSAP, SRRM1, MFN1,
RSAD1, ZDHHC8, ATG4B, SRSF1, GGA2, LUC7L3, ORMDL1, MSL3, FUS, USF1, CEP170B, TIAL1, THOC2, ANKRD13D, UBE2G2, TARBP1, OSGEP, PIP4K2B, RAD9A, DMPK, AUP1, NISCH, CIAO3, EOLA1, SPSB3,
TMEM63A, MAT2A, IKBKG, OGT, CDK10, POFUT2, FHOD1, ZSWIM8, METTL17, FAM156B, LZTR1, RHOT2, EPS8L2, IKBKB, CPSF1, HNRNPH1, WSB1, LETMD1, CCNL1, PTCD3, STX4, SLC37A4, CYBC1, CTTN, GGA1,
SRSF2, SH3BP2, ACTR1B, PCGF3, ILF3, RBM5, DCAF5, NAXD, TRMU, ULK3, MUS81, MICALL2, COX11, SELENOO, FCHSD1, COQ6, SLC25A28, DGKA, ERCC3, ANGEL2, WDR59, SPPL2B, RABGGTB, CDK5RAP3, QTRT1,
KHDC4, PTPN23, ZMIZ2, OXA1L, CD46, FAAP100, ANKZF1, EDC4, ACADVL, DNAJA4, HNRNPL, PARP6, THOC1, UBA7, DCAF8, DDX17, TUG1, PLXNB1, CCNL2, CUL7, U2AF1L4, PHYKPL, RHBDF1, SLC17A9, RBM6,
COX20, TRPT1, IRF3, NSMF, LENG8, TTC14, ATG16L2, DDX55, SLC38A2, SUPT7L, TRMT2A, WDR73, ECHDC2, TIA1, EXOSC2, PLCG1, MMS19, EWSR1, SRRT, GDI1, NUBP2, TYK2, DENND4B, TUBGCP6, AKAP17A,
PHKA2, GANAB, TMEM259, FHIP2B, STK38, ASB6, STAT2, SUN1, CENPT, SMURF1, ARGLU1, ZNF316, GTPBP2, NEK9, APEX1, TRPC4AP, COG4, MLLT6, ATP13A1, RXRB, SH3GLB2, SRSF5, YJU2B, HDAC6, INTS3,
TMEM120B, GBA2, NPEPPS, IST1, TOP3B, CYTH1, ZRANB2, TANGO2, CDK2, STAT6

Gene list: PMC7733475-41525 2020 159 MOESM6 ESM.xlsx-262 IR events-Unnamed 7 INSR
Study: PMC7733475
